ZNF765 (zinc finger protein 765)
Homo sapiens, ChEA3 tissue library, prostate

Content: genes co-expressed with the factor in samples of this tissue

Co-expressed genes (300):
TPM3P9, ZNF549, ZNF761, ZNF506, ZNF493, ZFP14, FAM221A, UNC80, RP11-124L9.2, SBF2, ZNF611, ZNF333, ZNF793, GK5, CCDC125, ZNF382, LRCH3, CECR7, ZNF280D, ZNF445, FGF13, ZNF814, ZNF875, DPY19L2P2, ZNF577,
CTD-2245F17.3, SLC60A2, SMAD2, RP11-10O17.1, WHAMMP3, CHST12, ZNF321P, ZNF383, ABCA9, NBPF9, ZNF891, ZNF431, TEX9, FAM241A, CA5B, ZNF587, TSPAN10, ZNF417, CATSPER2, SLC27A5, ZNF345, ZNF283, KLHL6, ALG11, RP11-308D16.2,
ZNF439, BMS1P1, RPAP2, WTIP, FSIP2, ARID1B, DPY19L3, PIGL, AL023806.1, ERVW-1, ABRAXAS1, HELB, FAM227A, ZNF841, MBD5, ZNF519, L3MBTL1, KLRD1, CSPG4P12, HLA-L, ENOSF1, NOPCHAP1, CYB5R5, B4GALNT2, ZNF562,
GTF2IRD2, CDKL5, MTO1, NIBAN3, CFLAR, SLC35E3, ABCA6, CTD-2554C21.2, C2CD3, ZNF850, ZNF529, MTRFR, POU5F2, HLA-DQA1, TMEM192, PLEKHA5, ACOT11, ZNF483, ZNF154, CCDC30, TPO, ZNF649, GTF2IP7, WDPCP, OLA1P3,
EFHC1, PDE3B, FRK, FARP1, PCDHA4, AC074141.3, ZBTB25, POLR1HASP, CCDC122, TCAF2, HOOK3, MDM4, CLN5, GRK3, TMEM45A, RP11-226E21.4, TBCK, FBXL20, ZKSCAN1, TPH2, ZNF773, KYNU, AGO3, ORC4, FAM47E,
ZNF432, MIPOL1, RPS6KA5, ZNF26, ZNF548, KPNA5, ZNF347, MAGI2, C12orf76, MACROD2, USP49, ATXN3, SMG1P1, ARL17B, ZNF813, ZNF670-ZNF695, CPLANE1, RGPD5, ASTN2, TNRC6B, ZNF8, SCAND2P, RP11-307A17.2, LRP2BP, ZNF587B,
SHPRH, DIP2C-AS1, UTRN, C4orf36, MPV17L, BLOC1S6, TAF8, SORBS2, ZNF440, N4BP2L2, ZNF233, ZNF667, KIAA1328, ZNF264, TTC7B, ANKRD36, ZNF470, ATP9B, CAPS2, ZNF37BP, CRYBB2P1, ZNF585A, GALR1, MORC4, RP11-153M7.3,
INTU, RBM47, C4BPB, ARHGEF38, ZNF471, ZNF808, ZC3H11D, C2, MAPKAPK5, CEP43, HERC2P9, TOGARAM2, CYB5R4, PLEKHM3, SFT2D2, AKR1B15, ASPA, ZNF780B, PEX26, ACSF3, HYKK, PLEKHH1, KIR3DX1, DLEU1, MCF2L,
ACSM2A, GCC2, PFN1P2, RP11-455G16.1, C8orf34, LINC00680, INO80D, ZNF568, TSHZ2, ZNF665, CDH8, VPS53, DMAC2L, LRRC37A3, ZNF528, RSKR, MCF2L2, GADL1, TIGD1, KIAA2012, HTN1, SLC14A2, STK33, PEAK1, RILPL2,
BCAS3, GSG1, PCDHGA8, ZNF200, PHF21B, NOTCH2NLA, CATSPERG, SLFN12L, ASB3, FRMD4A, C2orf92, ITK, AP4S1, ZNF586, NPIPB4, CACNA1A, ACTR3C, APOL4, MPDZ, ZNF785, AP000347.2, EYS, DNAL1, NPAP1, INTS6,
ZNF320, KCNE4, HINFP, ZNF331, RP11-252A24.2, ZNF606, ZNF774, PDE6A, ZNF713, THADA, NKTR, LRRC57, UBN2, SMG1P7, SSTR2, PSMG4, TSSC2, TPTEP1, LTO1, POLR2J3, NAIP, SULT1B1, REV3L, NEDD4, KLF8,
SPEF2, GABPB2, C5AR2, TVP23C, CC2D2A, ZNF554, MYORG, CARD8, ZNF557, ZNF429, DET1, IRGQ, CCDC40, TRIM72, FAM228B, RP5-1000K24.2, AL136097.1, BAZ2B, GARRE1, CA5A, PMM2, RYR3, CACNB2, ZNF141, ICA1L
